# post-chaperonin tubulin folding pathway

Organism: Candida dubliniensis CD36
Source: Gene Ontology annotations
Aspect: biological process
Evidence codes: IEA electronic annotation

Completion of folding of alpha- and beta-tubulin; takes place subsequent to chaperonin-mediated partial folding; mediated by a complex of folding cofactors.

Genes annotated directly (3):
- CD36_80980 (uncharacterized protein): acts upstream of or within, IEA
- CD36_73840 (uncharacterized protein): acts upstream of or within, IEA
- CD36_30060 (uncharacterized protein): acts upstream of or within, IEA

Identifier: GO:0007023
Parent terms: is a tubulin complex assembly
